Organism: Mus musculus
Source: Gene Ontology annotations
Aspect: biological process
Evidence codes: IBA biological aspect of ancestor; IDA direct assay; IEA electronic annotation; IMP mutant phenotype; ISO sequence orthology; ISS sequence or structural similarity

Genes annotated directly (14):
- Stmn1 (stathmin 1): involved in, IEA; IBA; ISO
- Ska3 (spindle and kinetochore associated complex subunit 3): involved in, ISS; IEA; ISO
- Gas2l2 (growth arrest-specific 2 like 2): involved in, IBA; IEA; ISO
- Ska2 (spindle and kinetochore associated complex subunit 2): involved in, ISS; IEA; ISO
- Gas2l1 (growth arrest-specific 2 like 1): involved in, IBA; ISO
- Map1s (microtubule-associated protein 1S): involved in, IDA PMID:30266824; ISS
- Cdkl5 (cyclin dependent kinase like 5): involved in, IDA PMID:30266824
- Mapt (microtubule-associated protein tau): involved in, ISO
- Mapre3 (microtubule-associated protein, RP/EB family, member 3): involved in, IBA
- Mapre1 (microtubule-associated protein, RP/EB family, member 1): involved in, IBA
- Dst (dystonin): acts upstream of or within, IMP (regulates microtubule polymerization or depolymerization) PMID:10428034
- Clasp2 (CLIP associating protein 2): involved in, ISO
- Ska1 (spindle and kinetochore associated complex subunit 1): involved in, ISS; IBA; IEA; ISO
- Mapre2 (microtubule-associated protein, RP/EB family, member 2): involved in, IDA PMID:27030108; ISS; IBA

Genes annotated directly: involved in, IEA; IBA (4):
Stmn3, Stmn2, Stmnd1, Stmn4

Further genes annotated to more specific terms (86):
- Abl1 (Abl proto-oncogene 1, non-receptor tyrosine kinase)
- Akap9 (A kinase anchor protein 9)
- Ankrd53 (ankyrin repeat domain 53)
- Apc (APC, WNT signaling pathway regulator)
- Apc2 (APC regulator of WNT signaling pathway 2)
- Arhgef2 (Rho/Rac guanine nucleotide exchange factor 2)
- Arhgef7 (Rho guanine nucleotide exchange factor)
- Arl2 (ADP-ribosylation factor-like 2)
- Atxn7 (ataxin 7)
- Aurkb (aurora kinase B)
- Bbof1 (basal body orientation factor 1)
- Bmerb1 (bMERB domain containing 1)
- Camsap1 (calmodulin regulated spectrin-associated protein 1)
- Camsap2 (calmodulin regulated spectrin-associated protein family, member 2)
- Camsap3 (calmodulin regulated spectrin-associated protein family, member 3)
- Capzb (capping actin protein of muscle Z-line subunit beta)
- Cav1 (caveolin 1, caveolae protein)
- Cav3 (caveolin 3)
- Ccdc88c (coiled-coil domain containing 88C)
- Cdh5 (cadherin 5)
- Cdk5rap2 (CDK5 regulatory subunit associated protein 2)
- Cdkn1b (cyclin dependent kinase inhibitor 1B)
- Cib1 (calcium and integrin binding 1)
- Ckap2 (cytoskeleton associated protein 2)
- Ckap2l (cytoskeleton associated protein 2-like)
- Ckap5 (cytoskeleton associated protein 5)
- Clasp1 (CLIP associating protein 1)
- Clip1 (CAP-GLY domain containing linker protein 1)
- Clip3 (CAP-GLY domain containing linker protein 3)
- Dctn1 (dynactin 1)
- Diaph3 (diaphanous related formin 3)
- Drg1 (developmentally regulated GTP binding protein 1)
- Dyrk1a (dual-specificity tyrosine phosphorylation regulated kinase 1a)
- Eml2 (echinoderm microtubule associated protein like 2)
- Eml4 (echinoderm microtubule associated protein like 4)
- Fes (Fes proto-oncogene, tyrosine kinase)
- Fgf13 (fibroblast growth factor 13)
- Fkbp4 (FK506 binding protein 4)
- Gba2 (glucosidase beta 2)
- Gda (guanine deaminase)
- Git1 (GIT ArfGAP 1)
- Hdac6 (histone deacetylase 6)
- Hdgfl3 (HDGF like 3)
- Hspa1a (heat shock protein family A (Hsp70) member 1A)
- Hspa1b (heat shock protein family A (Hsp70) member 1B)
- Htr1a (5-hydroxytryptamine (serotonin) receptor 1A)
- Inpp5j (inositol polyphosphate 5-phosphatase J)
- Katnb1 (katanin p80 (WD40-containing) subunit B 1)
- Kif21a (kinesin family member 21A)
- Map1a (microtubule-associated protein 1 A)
- Map1b (microtubule-associated protein 1B)
- Map2 (microtubule-associated protein 2)
- Map6d1 (MAP6 domain containing 1)
- Mapk8 (mitogen-activated protein kinase 8)
- Mecp2 (methyl CpG binding protein 2)
- Met (met proto-oncogene, receptor tyrosine kinase)
- Mid1 (midline 1)
- Mid1ip1 (Mid1 interacting protein 1 (gastrulation specific G12-like (zebrafish)))
- Nav3 (neuron navigator 3)
- Nme7 (NME/NM23 family member 7)
- Numa1 (nuclear mitotic apparatus protein 1)
- Pak1 (p21 (RAC1) activated kinase 1)
- Pde4dip (phosphodiesterase 4D interacting protein (myomegalin))
- Ppp2cb (protein phosphatase 2 (formerly 2A), catalytic subunit, beta isoform)
- Prune1 (prune exopolyphosphatase)
- Psrc1 (proline/serine-rich coiled-coil 1)
- Rac1 (Rac family small GTPase 1)
- Rp1 (retinitis pigmentosa 1 (human))
- Rps3 (ribosomal protein S3)
- Sgk1 (serum/glucocorticoid regulated kinase 1)
- Slain1 (SLAIN motif family, member 1)
- Slain2 (SLAIN motif family, member 2)
- Slc39a12 (solute carrier family 39 (zinc transporter), member 12)
- Snca (synuclein, alpha)
- Spast (spastin)
- Specc1l (sperm antigen with calponin homology and coiled-coil domains 1-like)
- Spef1 (sperm flagellar 1)
- Taok1 (TAO kinase 1)
- Tbcd (tubulin-specific chaperone d)
- Togaram1 (TOG array regulator of axonemal microtubules 1)
- Tpx2 (TPX2, microtubule-associated)
- Trim54 (tripartite motif-containing 54)
- Trpv4 (transient receptor potential cation channel, subfamily V, member 4)
- Ttbk2 (tau tubulin kinase 2)
- Tubb4a (tubulin, beta 4A class IVA)
- Wdr47 (WD repeat domain 47)

GO term: regulation of microtubule polymerization or depolymerization
Any process that modulates the frequency, rate or extent of microtubule polymerization or depolymerization by the addition or removal of tubulin heterodimers from a microtubule.
Identifier: GO:0031110
Parent terms: is a regulation of microtubule cytoskeleton organization
Regulates: regulates microtubule polymerization or depolymerization
Child terms with annotated genes: negative regulation of microtubule polymerization or depolymerization (53); positive regulation of microtubule polymerization or depolymerization (40); regulation of microtubule polymerization (61); regulation of microtubule depolymerization (45)
